NID1
Homo sapiens, miEAA, NPInter mature

microRNAs (58):
hsa-miR-106b-3p, hsa-miR-1197, hsa-miR-128-3p, hsa-miR-1297, hsa-miR-1303, hsa-miR-140-3p, hsa-miR-150-3p, hsa-miR-15b-3p, hsa-miR-186-3p, hsa-miR-2110, hsa-miR-222-3p, hsa-miR-24-2-5p, hsa-miR-26a-2-3p, hsa-miR-26b-3p, hsa-miR-27a-3p, hsa-miR-27b-3p, hsa-miR-28-3p, hsa-miR-29a-3p, hsa-miR-29b-2-5p, hsa-miR-29c-3p, hsa-miR-302d-3p, hsa-miR-3065-3p, hsa-miR-30a-3p, hsa-miR-30b-3p, hsa-miR-30c-1-3p,
hsa-miR-30c-2-3p, hsa-miR-30d-3p, hsa-miR-30e-3p, hsa-miR-3133, hsa-miR-3139, hsa-miR-3163, hsa-miR-3185, hsa-miR-3192-5p, hsa-miR-32-3p, hsa-miR-323b-3p, hsa-miR-373-3p, hsa-miR-374a-3p, hsa-miR-374b-3p, hsa-miR-382-3p, hsa-miR-384, hsa-miR-4260, hsa-miR-4282, hsa-miR-4283, hsa-miR-4296, hsa-miR-4314, hsa-miR-4465, hsa-miR-513a-3p, hsa-miR-516b-3p, hsa-miR-520b-3p, hsa-miR-520c-3p,
hsa-miR-548c-3p, hsa-miR-561-3p, hsa-miR-576-3p, hsa-miR-590-3p, hsa-miR-603, hsa-miR-628-3p, hsa-miR-708-3p, hsa-miR-885-3p
